Transcription factor: ZNF146 (zinc finger protein 146)
Species: Homo sapiens
Database: ChEA3 tissue library, circulatory
Content: genes co-expressed with the factor in samples of this tissue

Co-expressed genes (300):
SMARCAD1, ZNF112, DESI2, MTREX, LRPPRC, POLR2B, ICE1, TOP2B, DCLRE1A, PHF6, WASHC4, PDS5A, KIF5B, EXOC5, SCYL2, SNX4, RANBP6, BTBD10, PLS3, BCAT1, ABCE1, PRPF40A, YME1L1, BAZ1B, ZNF879,
TAF2, THAP12, TBK1, INTS8, CAMSAP2, KIF2A, WDR75, CSDE1, LARS1, IDE, HEATR1, USP7, DNM1L, AQR, H2BC27P, EXOC1, SMC6, SMARCC1, DDX3X, EIF2A, ZMYM4, DNAJC13, BAG5, PBRM1, DHX15,
BMS1, ZNF518B, TOPBP1, LIG4, OBI1, TPR, SACS, CUL1, ZNF770, PHF14, NUDT21, IPO7, CPSF2, PLEKHA8, FNBP1L, SMARCA5, ZFP62, CDV3, CD2AP, AGPS, ZC3H15, RAI14, AGPAT5, ZNF24, SKIC3,
NRAS, CDC27, PTPN11, ZMYND11, PPP4R3A, ZFR, CDC5L, RIMBP3C, SLC16A1, UBA2, EIF4BP6, TCF12, ARHGAP29, ZEB1, OPA1, PRPF18, ARMC1, CEP170P1, ZNF322, COPB1, USP25, AHCTF1, CUL3, STAG1, NOL11,
ZNF180, SETD3, FXR1, ZNF300, ACTR3, PDIK1L, WRN, POT1, GTF3C3, PPP4R3B, SPIRE1, DIS3, ZNF443, NUP153, HSPD1P16, PTK2, SWAP70, ZNF189, CDK17, CANX, FBXO28, CWC22, RABEP1, ZCCHC18, ZNF184,
NAA30, PKIA, IGF2BP3, RNF146, CLTC, CDYL2, RP11-382A20.3, ZNF286A, SF3B1, UHRF2, VPS4B, MRPL19, PUM3, NUP133, WDR89, TMX3, SMC3, POGK, FYTTD1, CEBPG, MEX3C, MTMR6, AKAP12, ANKRD50, NAA50,
STX6, GPR161, CEP170, CLINT1, DDX21, ZNF845, FASTKD2, EIF3A, EIF4G2, SDAD1, MAT2B, ZZZ3, ZNF816, ATG5, ATP11C, FAR2, NOC3L, HECTD1, ZNF84, DYNC1LI2, ZNF140, WDR11, REST, TWF1, APC,
RECQL, GFM1, RANBP2, TPP2, CSNK2A1, MECOM, SMIM13, SERBP1, CWC27, RNF6, PRKD3, METAP2, TCP1, ARHGAP24, MCMBP, GNL3, UTP20, EXOC2, LTN1, NEDD1, VRK2, RABGGTB, RP11-611O2.3, CASP7, XPO1,
PRKACB, TDG, DHX9, MYO5A, IQCJ-SCHIP1, CCT6A, ZDHHC13, PPP4R2, NUP54, IWS1, ARHGAP21, CASP3, SBNO1, SLK, SLC25A24, OTUD6B, ASCC3, RPS6KA3, HNRNPK, ARFGEF2, RC3H2, CLCN3, PGBD1, NOX4, MSANTD3-TMEFF1,
HNRNPC, ADSS2, TAF7L, SPART, RP11-93I21.2, THNSL1, KIT, PCM1, TFAM, EIF3E, FEZ2, ZBTB33, TRAPPC8, BNIP2, ZNF658B, ZNF664, ETAA1, HBS1L, FAM168B, CCDC47, SNAP23, CAPRIN1, TBC1D9, PUS7, SRSF1,
MFN1, PTPRK, CAND1, ZNF572, CCAR1, PRR14L, PKN2, PPP6R3, USP48, CCT8, MED23, RP11-405P11.1, GRAMD1C, ECPAS, INTS13, NUDCD1, SPTLC1, GDI2, ITPRID2, GNB4, CCNG1, EIF5, EPRS1, PPP2CA, ZW10,
HAUS6, GPR151, G3BP2, GABPA, CUL2, NCKAP1, CDK13, CBX3P7, SPECC1L, TNPO1, NOL10, SYNCRIP, ZSCAN26, FSIP1, UTRN, SOCS4, UBA6, RPL9P31, RMP64, CCNJ, CHD8, SUPT16H, SYNJ2, RBM27, ARFGEF1
